Organism: Mus musculus
Source: TFLink, small- and large-scale evidence

Targets (895):
1700056E22Rik, 2010109A12Rik, 3110070M22Rik, 4933407L21Rik, 5530401A14Rik, 6430550D23Rik, 9330159F19Rik, A430033K04Rik, Aacs, Aamdc, Aamp, Abca1, Abcb8, Abhd17a, Abhd18, Abr, Abtb1, Acbd5, Acot10, Acsbg1, Actb, Actl11, Actn4, Adamts10, Adar,
Adgrl2, Adi1, Adipor2, Adpgk, Aggf1, Agrn, Ahcyl2, AI854703, Aicda, Akap9, Akr1b1, Akt1s1, Akt2, Alg14, Alg8, Alkbh5, Alkbh8, Ambra1, Amfr, Ankmy1, Ankrd10, Ankrd40, Ankrd55, Ankrd6, Anks1b,
Anxa4, Anxa8, Ap3s2, Ap4m1, Apba3, Arap2, Arhgap1, Arhgap11a, Arhgap32, Arhgef1, Arid4b, Arrb2, As3mt, Asap1, Asb1, Asb3, Atad3a, Atf6, Atf7ip, Atg13, Atg14, Atg9b, Atoh8, Atosa, Atp6v0e,
Atp6v1b1, Atp6v1g2, Atraid, Atxn2l, Atxn3, Atxn7l1, Aup1, B4galt5, Babam1, Bag1, Bahcc1, Baz2a, Bbc3, Bbs9, Bbx, Bcar3, Bcas3, Bcl2l11, Bcl9, Bcorl1, Bet1l, Bhlhe22, Bicc1, Bmal1, Bmp8a,
Bnip3l, Bod1l, Brca1, Brd3, Bsdc1, Btbd8, Btc, Btg1, Ca11, Cacna1e, Cage1, Calcoco1, Camta1, Castor2, Cblb, Cbll1, Cbr1, Cbr4, Ccdc117, Ccdc186, Ccdc28a, Ccin, Ccl26, Ccndbp1, Ccng2,
Ccni, Ccpg1, Ccz1, Cdadc1, Cdc5l, Cdk5, Cdk5rap2, Cdkn1a, Cdkn2b, Cdkn2d, Cds2, Cenpf, Cep55, Cep95, Cfap20, Cfap251, Chchd5, Chd2, Chd3, Chic2, Chmp5, Ciao1, Ciao3, Cic, Cilk1,
Cit, Cited2, Clptm1, Cmtr1, Cnnm3, Cnot1, Cnrip1, Coa5, Cog3, Coil, Cops6, Cops7b, Cox14, Cox20, Cpsf3, Crat, Crbn, Creb5, Crebl2, Crtc2, Csrp1, Cstf2t, Ctdsp1, Ctns, Ctsd,
Cul4b, Cul7, Cux2, Cyp2d26, Cyp2s1, D17H6S53E, D2hgdh, Dach1, Dcaf10, Dcaf8, Dcun1d3, Ddr1, Ddx17, Ddx24, Dedd, Dennd2d, Derl3, Desi1, Dhx16, Dhx32, Dhx33, Dhx35, Dhx37, Dhx38, Dhx40,
Dhx8, Dlgap4, Dmrt3, Dmrta1, Dmxl1, Dnajb12, Dnajb9, Dnajc12, Dnajc14, Dnajc24, Dnajc28, Dnajc6, Dolpp1, Dph6, Dpp9, Drc3, Dtx1, Dusp10, Dusp23, Dusp26, Dusp4, Dusp6, Dux, Dynlrb2, Eaf2,
Ebf2, Ebf3, Ece2, Edil3, Edrf1, Eef1akmt4, Eef1b2, Eef1g, Efna1, Ehmt1, Eif3f, Elavl2, Elavl4, Emx2, Enpp2, Entpd1, Ep300, Epha7, Ephb6, Ergic3, Erlec1, Etv1, Etv5, Exoc7, Eya2,
Fadd, Fam131a, Fam181b, Fam216a, Fam53c, Fbxl20, Fbxo46, Fbxo9, Fdps, Fdxacb1, Fhad1, Fhit, Ficd, Fitm2, Flywch1, Fn3k, Fnbp1l, Fosb, Foxo3, Foxp1, Foxp2, Foxp4, Fra10ac1, Frat1, Frat2,
Frem1, Frg1, Frmd5, Ftl1, Fyco1, Fzd7, G3bp2, Gabarapl2, Gadd45g, Gar1, Gas1, Gas7, Gata3os, Gbp5, Gbp7, Gcnt2, Gfm2, Gfod1, Gfra1, Ggps1, Ghitm, Gli2, Gm10715, Gm10717, Gm10719,
Gm10720, Gm10722, Gm10800, Gm11168, Gm11541, Gm20449, Gm21738, Gm21974, Gm21985, Gm43738, Gm5113, Gm826, Gnpda2, Golgb1, Gpn3, Gpr180, Grcc10, Grhl2, Grk6, Gsdmd, Gtf2b, Gtf3c1, Gtpbp1, Gucy1b2, Gys1,
H2-T24, H2az2, H3c2, H4c1, Harbi1, Hbp1, Hdac5, Heph, Herpud1, Hexim2, Hibadh, Hif1an, Hinfp, Hmbox1, Hmgb1, Hmgn2, Hnf4a, Hnrnpr, Hs3st1, Hsf2bp, Hspa13, Hspbap1, Hspbp1, Htra2, Iba57,
Ibtk, Id4, Ifit2, Igfbp4, Ighv1-67, Il4ra, Imp4, Ing2, Ing3, Insr, Ints1, Ints9, Ireb2, Iscu, Itgb1bp1, Itgb6, Itpkc, Ivd, Jarid2, Jtb, Junb, Kat6b, Katnip, Kcnip3, Kcnj15,
Kcnn2, Kcnu1, Kctd20, Kdm5c, Kdm6a, Kif20a, Kif9, Kiz, Klf13, Klf4, Klf7, Klhdc2, Klhdc8a, Klhl18, Klhl24, Kti12, Lars2, Las1l, Lcp1, Lcp2, Lemd1, Leng8, Lfng, Lgals3, Lin37,
Lingo2, Lix1, Lmna, Lmo7, Lpin1, Lrrc24, Lrrc51, Lrrc61, Lrrtm2, Lsg1, Lsm14b, Ltn1, Ly6g2, Ly6g6e, Lztfl1, Macrod1, Maf1, Mafk, Magi1, Maml3, Map2, Map2k6, Map9, Mapk3, Marchf2,
Mark2, Mars1, Max, Mbd6, Mbtd1, Mcm4, Mcm7, Mcph1, Mdga1, Med25, Mef2d, Meis1, Meis2, Mfap3, Mff, Mfsd6, Mfsd8, Mgat4b, Mgat4c, Mims1, Mknk2, Mkrn1, Mkrn3, Mkx, Mlip,
Mmut, Mplkip, Mpped2, Mpst, Mpv17, Mrpl1, Mrpl34, Mrpl39, Mrps25, Mterf4, Mtf2, Mtmr14, Mtnap1, Mtnd1, Mtnd3, Mtnd4, Mtnd4l, Mtor, Mturn, Mxd4, Mycl, Mycn, Myh14, Mynn, Myo1h,
Myt1, Nacc2, Nadk2, Nbr1, Ncapg, Nck2, Nckap5, Ncstn, Ndrg2, Ndufs1, Ndufs2, Ndufs4, Ndufs8, Neb, Nek2, Neu2, Neurod6, Nfatc2, Nfia, Nfix, Nfkbil1, Ngef, Nkx2-2, Nlrc4, Nmb,
Nol4, Npsr1, Nr1h2, Nr4a2, Nrxn1, Nsa2, Nt5c3, Ntm, Nub1, Nudt8, Nup88, Nwd1, Oas1a, Oas1g, Ocrl, Oga, Ogt, Optc, Or6c202, Osbpl2, Osbpl9, Oser1, Otop3, Otud1, Pafah1b3,
Pag1, Paip2b, Palld, Palmd, Pank1, Papss1, Parn, Parvb, Pask, Pax6, Paxbp1, Pcdh9, Pcmtd2, Pdcd4, Pde1a, Pdhb, Pdk2, Pdk4, Pdxdc1, Pdzrn4, Peg3, Peli1, Peli2, Per1, Pex1,
Pfdn6, Pgap1, Phf3, Phlpp1, Pi4k2a, Pierce2, Pih1d1, Pik3c3, Pik3ca, Pik3ip1, Pip5k1b, Pknox2, Plcg1, Plcl1, Plcxd3, Plekha3, Plekha6, Plekhm1, Plekhm3, Plxnd1, Pnkd, Poc5, Pold4, Polr2j, Polr3b,
Polr3k, Por, Pot1a, Pou2f1, Pou3f3, Ppdpf, Ppox, Ppp1r15a, Ppp1r37, Ppp1r7, Ppp2r1b, Prcc, Prdm4, Prkce, Prkdc, Prpf31, Prr13, Prr15l, Psip1, Ptpa, Ptprf, Pura, Pxk, Qtman, R3hdm1,
Rab18, Rab23, Rab5a, Rab5b, Rabgap1, Ramac, Rangap1, Rap2a, Rasgrp3, Rbbp5, Rbm39, Rbm48, Rbm4b, Rcan1, Rcan3, Rcc1, Rcc1l, Rcc2, Rere, Rfx2, Rgl1, Rgs3, Rgs8, Rhebl1, Ric8a,
Rimbp2, Rmnd5a, Rnf38, Rnmt, Ropn1l, Rorc, Rpain, Rpf1, Rpl27, Rpl31, Rplp0, Rpp14, Rps2, Rps21, Rps5, Rps6ka5, Rps6kb2, Rrp7a, Rsbn1l, Rsf1, Rufy3, Runx1t1, Ruvbl2, Rxfp2, Sack1e,
Sart1, Sass6, Sbf2, Scg3, Sdcbp, Sdcbp2, Sde2, Sdk1, Sebox, Sec23ip, Selenop, Sema3a, Sema3f, Sephs2, Septin7, Serinc1, Serpine1, Sertad4, Setx, Sfi1, Sfr1, Sfxn2, Sgf29, Sgms1, Sh3kbp1,
Sharpin, Shld1, Shpk, Siah3, Sidt2, Sipa1l3, Slc12a6, Slc15a4, Slc25a26, Slc25a28, Slc25a36, Slc25a42, Slc28a3, Slc29a1, Slc29a4, Slc35b1, Slc35e4, Slc35h1, Slc36a4, Slc38a10, Slc49a4, Slc4a2, Slc5a6, Slc6a15, Slco2a1,
Slf1, Slitrk5, Slu7, Smad6, Smarcd3, Smg6, Smg9, Smim15, Smim3, Smpd3, Snx15, Snx29, Socs1, Sox5, Spag9, Spata31e2, Spdef, Sphk1, Spock3, Spry2, Sptlc2, Spty2d1, Srl, St13, St18,
Stag2, Stc2, Stip1, Stk40, Stxbp1, Stxbp6, Sugct, Sulf2, Sult1d1, Syf2, Tacc2, Taf4, Tbc1d15, Tbc1d17, Tbc1d23, Tbcel, Tbp, Tbrg4, Tbx3, Tceanc2, Tcf4, Tcp11, Tcp11l2, Tctn3, Tecr,
Tef, Tenm2, Tenm4, Tex9, Tfap4, Tfdp2, Tfeb, Tfpt, Thg1l, Thtpa, Thy1, Timm29, Tle4, Tlnrd1, Tlx3, Tm9sf2, Tmbim6, Tmcc1, Tmco6, Tmem101, Tmem127, Tmem198b, Tmem222, Tmem232, Tmem259,
Tmem267, Tmem33, Tmem59, Tmem71, Tmem94, Tnfaip8, Tnfrsf14, Tnr, Tnrc18, Tnrc6b, Tom1l2, Top2b, Tpi1, Tpk1, Tpp2, Traj27, Trib1, Trib2, Trim13, Trmt13, Trp53inp1, Trp53rka, Tsc1, Tspan18, Tspyl1,
Tst, Ttc33, Tuba1a, Txndc2, Txnip, Txnl4b, Tyms, Uba6, Ubald1, Ubald2, Ubb, Ube2a, Ube2b, Ube4a, Ubn2, Ubp1, Ubxn1, Uggt2, Uhrf2, Unc50, Uqcc6, Usp29, Usp31, Usp9x, Utp18,
Vamp8, Vcf1, Vgll4, Virma, Vkorc1, Vma22, Vps13b, Vps26b, Vps36, Vps51, Wasf2, Wbp1, Wbp2, Wdr31, Wdr45, Wdr46, Wdr48, Wdr59, Wdr5b, Wdr81, Wdr90, Wdtc1, Wwc1, Xbp1, Xpnpep1,
Xpnpep3, Xpo7, Xrcc6, Yipf2, Yipf4, Ypel2, Ypel3, Ypel4, Ypel5, Ythdc1, Zbtb26, Zbtb40, Zbtb5, Zbtb6, Zc3h13, Zcchc7, Zcchc8, Zer1, Zfand2a, Zfp113, Zfp13, Zfp146, Zfp180, Zfp212, Zfp280b,
Zfp282, Zfp408, Zfp428, Zfp536, Zfp608, Zfp622, Zfp646, Zfp668, Zfp740, Zfp772, Zfp788, Zfp868, Zfp874a, Zfp874b, Zfp945, Zfyve1, Zkscan5, Zranb3, Zscan2, Zswim4

Transcription factor: Foxg1 (forkhead box G1)
